ABDOMEN
Homo sapiens, Enrichr library TISSUES Experimental 2025

Set type: genes or proteins expressed in a tissue or cell type
Resource: https://tissues.jensenlab.org/Search

Genes (414):
HSPA8, WARS1, SLTM, NARS1, PCNA, PSMD13, GMPR, PHB2, CEACAM5, HSPA9, CHCHD2, CAP1, SUMO2, EZR, TEDC1, RPS9, RPS4X, GNPDA1, ATP5F1B, ENO1, CALM1, MICOS10-NBL1, ECM1, RPL12, QARS1,
LYZ, ENTPD6, NGDN, MCM7, HMGN2, PRPF38B, ATP5F1A, OXA1L, CLTC, ELAC2, RPL3, DNAJC5, LGMN, RPL8, PDIA6, RBM6, SSBP4, RPL21, CHD8, MED15, AGR2, TXNRD1, KRT8, RPS7, DDX41,
NPM1, IARS1, HSPD1, HNRNPUL1, FUS, EIF2S2, CALU, GANAB, PEA15, NACA, QSOX1, SRFBP1, NXF1, SNRNP70, PYCR1, GARS1, CIB1, HNRNPF, TPX2, RAD21, SRSF2, CALR, BRD2, RPS6, RPL27A,
YARS1, PTMA, CLIC1, GHITM, SPINT2, RPS12, ACTG1, TUFM, EIF4G1, XRCC6, TP53I11, CD44, RPS20, RPL18A, RPL26, SLC7A5, MRPL41, PCK2, HLA-A, TUBB4A, SEC61A1, RPS2, GRN, EIF3I, MED20,
TUBA1C, CIZ1, PSMB4, PARK7, SLC1A5, RFPL4A, BCAR1, P4HB, IFITM3, S100A9, TAF8, SARS1, GADD45B, H2AZ1, NONO, UBB, ITGB1, RBMX, RPL4, PLK1, RPL7A, ANXA8L1, H3-3B, RPS15, RPL5,
TUBA1B, EIF4A2, RPS10, CELF1, NUP93, RRM1, PPP1R16A, OR10A5, RPL9, RPL30, JUN, PIP4K2B, IKBKG, GGA1, RPL15, HLA-C, KRT19, YBX1, PDHB, REG4, SLC38A2, SHMT2, EFNB1, AGPAT2, APLP2,
LDHA, PLK2, TKT, YWHAB, SLC3A2, UQCRC2, PDHX, ATF4, SDHA, PKM, KARS1, LAPTM4A, FCGBP, EIF1, PLOD3, PSMD4, CYP2S1, LSR, WDR13, AK2, SQSTM1, TPT1, TM4SF1, RNF10, GSTP1,
RPL6, ARHGDIA, NHERF2, CTSD, HSP90AB1, ALDH3A1, SNRPB, MBOAT7, RPS17, MICAL3, IGFBP3, SH3BGRL3, PRMT5, RPL29, RNASEH1, LGALS3BP, PAICS, RPSA, TIMP1, RACK1, PPM1G, ASPH, NOP56, CTNNA1, MID1IP1,
EPS8L3, RPL11, PPIA, AP2M1, CCNDBP1, PABPC1, ANXA1, MUC5B, PSMD1, PRMT1, S100A4, SLC25A39, SURF4, HSPA5, DYNLL1, CCT5, HMGA1, RPL37, SLC25A3, PGAM4, TSPAN13, ELF3, HMGB2, FUT3, RPS3A,
NDUFV1, PPP2R1A, SLC25A21, MRPL13, SLC35A2, RPS14, DDX54, FTH1, ID1, RPL7, HNRNPU, RPS3, TMBIM1, UNC93B1, MYEOV, VAT1, MRPL30, GAPDH, RHOA, CHCHD6, PSMA6, STT3B, APEX1, FBN1, EXOSC10,
KRT18, SERF2, OAZ1, SRGN, TPI1, EPRS1, VPS72, POTEF, CCT3, DENND3, TRAM1, AGRN, RPL10A, TLE1, SERPINB6, MCM5, ESRRA, SOD1, USP1, TMEM69, HLA-B, HSPB1, TOMM34, CDC42, RPS11,
URB1, TMBIM6, CDC42EP1, COPE, STIP1, CRY2, HNRNPA1, EIF4A1, RPS8, EIF4E, CCT7, GSN, CD151, TMSB4X, ITPK1, HDLBP, H2AX, MMADHC, RPL13A, LDHD, COTL1, NCOA1, LOC112694756, ABT1, BSG,
RPL19, EIF3D, IDH3B, RPLP1, SFTPA2, LMNA, TARS1, PTTG1IP, ARPC1A, CALM2, YWHAZ, DDX5, CSE1L, PGC, DAZAP2, SRPRB, MELTF, MARS1, MAT2A, WNT7B, GOLM1, ANAPC5, SDF4, ARL6IP1, SMPDL3A,
NOP53, EEF1B2, GDI2, PUF60, CNBP, PRDX1, TFG, NFKBIA, MAFK, KPNA2, SND1, EIF3C, SH3GLB2, NQO1, PMPCB, ARF1, TSPO, ARPC5, PSMC2, RPS24, UBE2V1, GTF3C5, CDC20, B3GAT3, WASF2,
PRKCA, S100A6, PRKCD, PPY, HLA-DQA1, RNASE1, FBL, ARMC7, PGK1, RRM2, GNAS, RPL14, CD9, EEF1D, EIF3L, GORASP2, PACSIN2, LRRC75A, AKR1C1, TIMM44, TBL3, ANXA2, EEF1A1, PRNP, PIGT,
CPSF6, PCBP1, SLC25A5, C1QL3, MRPS11, RPL23A, HSP90AA1, CLDN4, FTL, HMGB1, HNRNPM, RPS5, MYO1E, CTNND1, GPX2, CCND1, YWHAE, LTBR, EIF3CL, B2M, GNB2, DDIT4, LLGL1, HSP90B1, TUT1,
BTN3A3, RPL27, PRDX5, ATP6V0B, OS9, UBC, SLC25A6, PCK1, POLD2, ACTR3B, CDPF1, UBA1, TSTD1, LGALS4
